Elf4 (E74 like ETS transcription factor 4) (part 3 of 3)
Mus musculus, UniBind robust binding sites

Method: ChIP-seq peaks with a well-placed motif match, within 1000 bases of a transcription start site; from most of the collection's experiments

Genes with a site, most supported first, continued:
Actl6a, Ndufb5, Mrpl47, Ccdc39, Dcun1d1, ENSMUSG00000085655, Acad9, Zfp267, Cetn4, Bbs12, Gm43439, Afg2a, Nudt6, Gm43820, 6430590A07Rik, ENSMUSG00000105297, Gm37199, ENSMUSG00000104166, Gm20402, Ufm1, Supt20, Exosc8, Alg5, Commd2, P2ry12,
Dhx36, Slc33a1, Gm26850, 4931440P22Rik, Mir8120, Lekr1, ENSMUSG00000103620, Rsrc1, Lxn, Mfsd1, Ppm1l, Rapgef2, Ppid, Etfdh, 4930579G24Rik, Gask1b, ENSMUSG00000102191, ENSMUSG00000087902, Plrg1, Tlr2, Tmem131l, Mnd1, Tmem154, Fbxw7, Gatb,
ENSMUSG00000085527, Fcrl1, Etv3, Mrpl24, Mettl25b, Isg20l2, Iqgap3, Glmp, Slc25a44, Lmna, Ubqln4, Lamtor2, Ssr2, Arhgef2, ENSMUSG00000093390, Khdc4, Gm43714, Syt11, ENSMUSG00000078684, 1500004A13Rik, Msto1, Ash1l, Dap3, Rusc1, Entrep3,
ENSMUSG00000086718, Gba1, Gm43737, Mtx1, Slc50a1, Efna1, Adam15, Zbtb7b, Flad1, Pbxip1, Adar, Ube2q1, 4632404H12Rik, Il6ra, Gm42809, Atp8b2, Slc39a1, Crtc2, Dennd4b, Gatad2b, Snapin, Chtop, S100a13, S100a1, S100a4,
Mrpl9, Oaz3, Celf3, Pogz, Psmb4, Selenbp1, Pi4kb, Zfp687, ENSMUSG00000085956, Psmd4, Vps72, Cdc42se1, Mllt11, Mindy1, Cers2, ENSMUSG00000093424, Setdb1, Ctss, Golph3l, Gm42671, Mcl1, Rprd2, Prpf3, Gm26594, Mrps21,
C920021L13Rik, Vps45, Bola1, H2ac21, Gm15444, ENSMUSG00000106431, H2ac18, Gm20634, ENSMUSG00000105610, H4c14, Gm38227, Fcgr1, ENSMUSG00000064796, Terc, ENSMUSG00000087610, Polr3gl, Pex11b, Gm42957, Pias3, Rnf115, Polr3c, Chd1l, Gm43075, Wars2, Ttf2,
Gm42941, Atp1a1, Slc22a15, Sike1, Hipk1, Gm15471, Ptpn22, Rsbn1, Cttnbp2nl, Ddx20, Gm43331, ENSMUSG00000104835, ENSMUSG00000074344, Wdr77, Atp5pb, Gm42890, Dennd2d, 2010016I18Rik, Lrif1, Lamtor5, Rbm15, Gm43233, Gstm1, Ampd2, Gm12500,
Gnai3, Cyb561d1, Psma5, ENSMUSG00000085102, Sars1, Tmem167b, Taf13, Clcc1, Stxbp3, Prmt6, Rnpc3, Dph5, A930005H10Rik, Cdc14a, Dbt, Sass6, Trmt13, Slc35a3, Snx7, Rwdd3, Dnttip2, ENSMUSG00000057359, Mir760, ENSMUSG00000105057, Arln,
4933405D12Rik, Usp53, Sec24d, Snora24, ENSMUSG00000104960, Larp7, Zgrf1, Egf, Mcub, Rpl34, Gm42997, Gm43351, Aimp1, Tbck, Ppa2, Gm43254, Tet2, Gm42567, Cenpe, Ube2d3, 4930539J05Rik, Manba, Slc39a8, Bank1, Dapp1,
Eif4e, Mir1956, Gbp5, Gtf2b, Sh3glb1, Odf2l, Bcl10, Mcoln2, Spata1, Gng5, Prkacb, Pigk, Lrriq3, Fpgt, Lrrc40, Gm43362, Wls, Tmem68, Tgs1, Lyn, Rps20, Gm24016, Bpnt2, Gm24337, ENSMUSG00000085295,
Sdcbp, Nsmaf, Rab2a, ENSMUSG00000085558, Dpy19l4, Virma, Rad54b, ENSMUSG00000085027, Otud6b, Pip4p2, Decr1, Rmdn1, Wwp1, Tstd3, Pnisr, Fbxl4, Ufl1, Mdn1, ENSMUSG00000081592, Pnrc1, Rngtt, Gm11934, Rars2, Orc3, Slc35a1,
Mob3b, C9orf72, ENSMUSG00000084828, Aco1, Tzmp1, Topors, Ndufb6, 4930509K18Rik, Aptx, Smu1, Ube2r2, Gm26084, Il11ra1, Ccl27a, Vcp, Fancg, Atosb, Tesk1, ENSMUSG00000087142, Gba2, Rgp1, Clta, Gne, Melk, Polr1e,
Tomm5, Dcaf10, Aldh1b1, Stra6l, Ccdc180, Ncbp1, Tstd2, Xpa, Trmo, Anp32b, Trim14, Gm16731, Gm568, Galnt12, Col15a1, Erp44, Invs, Rnf20, Smc2, Smc2os, Nipsnap3b, Rad23b, Txn1, Ecpas, Ptbp3,
ENSMUSG00000046145, Gm12543, Slc31a2, Rgs3, Akna, Tlr4, Tle1, C630043F03Rik, Kdm4c, ENSMUSG00000085482, Zdhhc21, Snapc3, Ccdc171, Cntln, Rraga, Hacd4, Gm13286, ENSMUSG00000086074, Mtap, Cdkn2a, Gm12609, Tusc1, Caap1, Plaa, Jun,
Gm12708, Tm2d1, ENSMUSG00000088548, Usp1, Itgb3bp, Pgm1, 0610043K17Rik, Oma1, Gm37253, Pars2, Ndc1, Czib, Scp2, Cc2d1b, Gm12743, Txndc12, Btf3l4, Kti12, Spata6, Foxd2, Foxd2os, Cmpk1, Gm24045, Stil, Efcab14,
Mob3c, Lrrc41, Uqcrh, Rad54l, ENSMUSG00000028698, Ipp, Tmem69, C530005A16Rik, Akr1a1, Prdx1, Ccdc163, Mmachc, Mutyh, Toe1, ENSMUSG00000086417, Dynlt4, Btbd19, Rps8, Gm26330, Snord55, Kif2c, Eri3, Hyi, Elovl1, Cdc20,
Gm12898, Ppih, Ppcs, Zmynd12, Nfyc, Smap2, Zmpste24, Bmp8a, ENSMUSG00000089588, Macf1, Mycbp, Gm12915, Mtf1, Yrdc, 1110065P20Rik, Gnl2, Mrps15, Lsm10, Stk40, Eva1b, Ago3, Clspn, Zmym6, Tmem35b, Smim12,
Trim62, Ak2, Yars1, S100pbp, ENSMUSG00000087575, Rbbp4, Zbtb8os, Zbtb8a, Ptp4a2, Fabp3, ENSMUSG00000073752, Zcchc17, Snrnp40, Laptm5, Mecr, Srsf4, Epb41, ENSMUSG00000070717, Ythdf2, ENSMUSG00000080597, Rab42, Trnau1ap, Rcc1, Snora73a, Snhg3,
Rpa2, ENSMUSG00000081647, Ppp1r8, Stx12, Gm13033, Map3k6, Slc9a1, Mir5122, Nudc, Pigv, Gm29942, Dhdds, Sh3bgrl3, Cep85, Pdik1l, Paqr7, Aunip, Mtfr1l, Rsrp1, Srrm1, Mir700, Rcan3, Nipal3, Pnrc2, Gale,
Eloa, ENSMUSG00000059291, Id3, C1qb, C1qc, Usp48, ENSMUSG00000085823, Eif4g3, Hp1bp3, ENSMUSG00000078519, Ddost, Pla2g2e, ENSMUSG00000086159, Rcc2, Atp13a2, Crocc, Fbxo42, Zbtb17, Spen, Fblim1, Dnajc16, Casp9, Fhad1os1, Zfp268, Zfp984,
Gm20707, Zfp933, Nppb, Agtrap, Fbxo6, Mtor, Exosc10, Ube4b, Lzic, Nmnat1, Tmem201, ENSMUSG00000084807, H6pd, Gm13091, Park7, Vamp3, Camta1, Dnajc11, Nol9, Tas1r1, Acot7, Kcnab2, A430005L14Rik, Dffb, Cep104,
Wrap73, Ski, Faap20, Nadk, Slc35e2, Tmem240, 1500002C15Rik, Atad3a, Atad3aos, Mrpl20, Aurkaip1, Acap3, Pusl1, Ube2j2, Sdf4, B3galt6, Gm16008, Cldn12, Sri, Dbf4, Slc25a40, Crot, ENSMUSG00000099209, Gm37153, Dmtf1,
Hgf, Gm29254, Phtf2, Tmem60, Rsbn1l, Gm43215, Fgl2, Armc10, Fbxl13, Pmpcb, Orc5, 6030443J06Rik, ENSMUSG00000106269, Abcb8, Cdk5, Tmub1, ENSMUSG00000105858, Asb10, Abcf2, Chpf2, Mir671, Rheb, Prkag2, 2900005J15Rik, Galnt11,
ENSMUSG00000054116, 1700096K18Rik, Paxip1, Insig1, Gm26608, Lmbr1, ENSMUSG00000097561, Nom1, Ube3c, Hadha, Hadhb, Slc35f6, Mir5625, Cenpa, ENSMUSG00000107201, Ost4, Emilin1, Abhd1, Preb, ENSMUSG00000101678, Gtf3c2, Eif2b4, Snx17, Ppm1g, Slc4a1ap,
Supt7l, AI839979, Mrpl33, Babam2, ENSMUSG00000088514, Ppp1cb, Gm43312, Prr14l, Maea, Uvssa, Slbp, ENSMUSG00000106834, Nat8l, Poln, Haus3, Rnf4, Tnip2, Sh3bp2, Slc75a1, Nop14, Grk4, Rgs12, Sh3tc1, Grpel1, 2210406O10Rik,
Tada2b, Cfap184, Tbc1d14, Bloc1s4, Gm43701, Stx18, Zbtb49, Lyar, Tmem128, Slc2a9, Wdr1, Bod1l, Cpeb2, Gm43183, Lap3, Ncapg, 1600023N17Rik, Lcorl, ENSMUSG00000105459, Dhx15, 9230114K14Rik, Sepsecs, Anapc4, Gm40304, Pcdh7,
4932441J04Rik, 5830416I19Rik, Tbc1d1, C030018K13Rik, ENSMUSG00000093029, Klf3, Tmem156, Wdr19, Gm43628, Lias, Rpl9, Ugdh, Smim14, Gm43552, ENSMUSG00000107195, Pds5a, Rhoh, Rbm47, Gm26725, Nsun7, Gm43343, Slc30a9, 4930425K10Rik, Gnpda2, Commd8,
Nfxl1, Tec, Fryl, Ociad1, Snora26, Dancr, Gm43416, Fip1l1, Chic2, Kdr, Srd5a3, Tmem165, Cep135, Aasdh, ENSMUSG00000072852, Gm34648, Mob1b, Ankrd17, Gm9958, Pf4, Rchy1, Thap6, Cdkl2, G3bp2, Sdad1,
Cxcl10, Nup54, 2010109A12Rik, Ccni, Ccng2, Cnot6l, Mrpl1, Anxa3, Gm33370, Gm33100, Antxr2, Gm42759, ENSMUSG00000089809, Hnrnpd, Sec31a, Gm19620, Hpse, Mrps18c, Helq, Gm43511, Wdfy3, ENSMUSG00000106492, Hsd17b11, Spp1, Gm42793,
ENSMUSG00000105826, Rpl5, Ccdc18, Tmed5, Dr1, Pigg, Gm43081, Atp5me, ENSMUSG00000118523, Pcgf3, Tmem175, Gak, Golga3, ENSMUSG00000086247, Fbrsl1, Gm42596, Ep400, Gm15559, Pitpnb, ENSMUSG00000099219, Gm27680, Grk3, ENSMUSG00000104576, 2900026A02Rik, Gm42797,
Gm42913, Alkbh2, Myo1h, Kctd10, Ube3b, Gltp, Gm57857, Oasl2, Acads, Rnf10, Gm13829, Triap1, Gatc, Cox6a1, ENSMUSG00000107288, Rplp0, Rab35, 1110006O24Rik, Bicdl1, Cit, Prkab1, Wsb2, Rfc5, ENSMUSG00000086075, Fbxw8,
Spring1, Rnft2, Slc8b1, Oas2, Oas1g, Oas1a, Rpl6, Gm26205, Gm42917, Acad12, Pheta1, ENSMUSG00000104719, Ppp1cc, Arpc3, Anapc7, P2rx4, Kdm2b, A930024E05Rik, Gm38102, Setd1b, AI480526, Gm42907, Diablo, Gm42651, Denr,
Vps37b, ENSMUSG00000106261, Ogfod2, ENSMUSG00000085433, Arl6ip4, Gm37415, Sbno1, ENSMUSG00000099144, Kmt5a, Ddx55, Ncor2, Dhx37, Gm43752, Aacs, Mrps17, Psph, Cct6a, Chchd2, Vkorc1l1, Asl, Crcp, Rcc1l, B230377A18Rik, Gtf2ird2, Rfc2,
Lat2, Limk1, Bud23, Dnajc30, Baz1b, Nsun5, Hip1, Ccl24, Rhbdd2, Ssc4d, Polr2j, Prkrip1, Ift22, Plod3, Znhit1, Ap1s1, Trim56, Ufsp1, Mir8116, Srrt, Pop7, 9130604C24Rik, Mospd3, ENSMUSG00000105408, Fbxo24,
ENSMUSG00000029720, Lrch4, Agfg2, Zscan21, Zfp113, Mblac1, Lamtor4, Pvrig, Zfp157, Dnaaf5, ENSMUSG00000086873, Cox19, Gpr146, C130050O18Rik, Zfand2a, Gm42424, Micall2, Ints1, Psmg3, Gm26938, ENSMUSG00000087248, Mad1l1, Mrm2, Nudt1, Eif3b,
Chst12, Lfng, Brat1, ENSMUSG00000093344, Tnrc18, Fbxl18, Actb, Rnf216, Zfp316, BC030343, Kdelr2, Gm20635, Rac1, Usp42, ENSMUSG00000097287, Aimp2, ENSMUSG00000079109, Tecpr1, Gm43267, Pdap1, Bud31, Ptcd1, Cpsf4, Atp5mf, Zkscan5,
Zfp655, Rnf6, Rpl21, Rasl11a, Mtif3, D5Ertd605e, Pan3, Pomp, Slc46a3, 2210417A02Rik, Uspl1, Mm2pr, Alox5ap, Brca2, ENSMUSG00000106734, Samd9l, Tfpi2, Pon3, Slc25a13, Sem1, Sdhaf3, Gm26774, C1galt1, Phf14, Tfec,
Tes, Gm15473, Lsm8, ENSMUSG00000106874, Pot1a, Zfp800, Rbm28, Gm17172, Calu, Zc3hc1, Lncpint, 2210408F21Rik, Gm13844, Plxna4os1, Gm13852, Chchd3, Akr1b1, Akr1b10, Bpgm, Cyren, Cnot4, Stmp1, Zc3hav1, Ubn2, Rab19,
Adck2, Braf, Mrps33, Ssbp1, Clec5a, Ephb6, Zyx, Rny3, Zfp398, Lrrc61, Gimap6, Tmem176a, Tmem176b, Gpnmb, Malsu1, Ccdc126, Snx10, Hoxa1, Hotairm1, ENSMUSG00000098537, ENSMUSG00000099068, Hoxa10, Tax1bp1, Gm43966, ENSMUSG00000081872,
Gm15573, Creb5, ENSMUSG00000108060, Chn2, Prr15, 9130019P16Rik, Znrf2, Pde1c, Lsm5, Kbtbd2, ENSMUSG00000108080, Herc6, Vmn1r21, Abcg2, Tigd2, Hpgds, Serbp1, Gm42889, Krcc1, Mir8112, Gm1070, Chmp3, ENSMUSG00000107406, Kdm3a, Gm26628,
ENSMUSG00000108371, 0610030E20Rik, Vamp8, Mat2a, Particl, Suclg1, ENSMUSG00000108264, Mrpl19, Gm17034, Hk2, Loxl3, Dok1, Aup1, Htra2, ENSMUSG00000079511, Ccdc142, Ino80b, Dctn1, Bola3, Tet3, Stambp, Tex261, Sfxn5, Cct7, Pradc1,
Nat8f4, Tprkb, Nat8f1, Dusp11, 4930553P18Rik, Snrpg, Pcyox1, ENSMUSG00000101655, Gmcl1, Gm44036, Anxa4, Nfu1, Gfpt1, D6Ertd527e, Arhgap25, Aplf, E230015B07Rik, Rab43, Isy1, Cnbp, ENSMUSG00000107798, Rab7, Eefsec, ENSMUSG00000107561, Ruvbl1,
Mcm2, Tpra1, Aldh1l1, Xpc, Lsm3, Gm45217, Slc6a6, ENSMUSG00000108574, Mrps25, Rbsn, Slc25a26, Lrig1, Kbtbd8, ENSMUSG00000085413, Mitf, Gm20705, ENSMUSG00000088699, Gm20696, Eif4e3, ENSMUSG00000107558, Setmar, Arl8b, Gt(ROSA)26Sor, Mtmr14, Brpf1,
Jagn1, Creld1, Brk1, Sec13, Hrh1, Vgll4, Tamm41, Mbd4, Ift122, Washc2, 9530062K07Rik, ENSMUSG00000042087, Dcp1b, Rad52, ENSMUSG00000097831, Il17ra, Hdhd5, Gm15856, Gm44148, Apobec1, Clec4a1, Ptpn6, Gm20531, Spsb2, Tpi1,
Gpr162, Lpar5, Nop2, Gapdh, Mrpl51, Ncapd2, ENSMUSG00000030337, Ltbr, Tnfrsf1a, ENSMUSG00000101191, Akap3, Ferry3, Tigar, Itfg2, Klrb1c, ENSMUSG00000107946, 2310001H17Rik, Gm47861, Clec7a, Magohb, Gm44958, Gm18688, Etv6, Bcl2l14, Crebl2,
Gpr19, 2810454H06Rik, Ddx47, H4c16, Gm43969, Wbp11, BC049715, Eps8, Strap, ENSMUSG00000087277, Gm44428, Stk38l, Mrps35, Ccdc91, ENSMUSG00000072660, Ergic2, 4732416N19Rik, Gm17216, Ipo8, 2610017A05Rik, Caprin2, Resf1, Myadm, Ndufa3, Tfpt,
Prpf31, Cnot3, ENSMUSG00000085039, Leng1, Gm15929, Tsen34, Mboat7, Pira12, Lilra6, ENSMUSG00000108712, Lair1, Gm15931, Gm15873, Hspbp1, Tmem150b, Kmt5c, Gm24537, Ube2s, Isoc2a, Zfp628, Zfp524, Fiz1, Gm44973, Zfp28, Zfp954,
Gm44697, Zfp418, Zfp772, Zik1, Zfp606, Zfp110, Rps5, Zfp324, Zbtb45, Trim28, Ube2m, Nop53, ENSMUSG00000093249, Zfp541, Meis3, Dhx34, Inafm1, Ap2s1, Prkd2, Calm3, ENSMUSG00000086533, Sympk, Foxa3, Vasp, Gm44698,
Ercc1, Polr1g, Ercc2, Trappc6a, Bloc1s3, Relb, Clptm1, Tomm40, Lncob1, Nectin2, Gm16174, Bcl3, Gm44659, Zfp235, Zfp109, Zfp108, Zfp93, Zfp61, Zfp94, Irgq, Gm53033, Phldb3, Gm4598, Arhgef1, Atp1a3,
Pou2f2, Gsk3a, Cic, Lipe, 4732471J01Rik, Ceacam1, Dmac2, Bckdha, Exosc5, Snrpa, Actmap, Itpkc, Coq8b, Sertad1, Zfp60, Zfp59, Zfp607a, Zfp974, Zfp850, Psmc4, Timm50, Supt5, Rps16, ENSMUSG00000077711, Plekhg2,
Gmfg, Nccrp1, Sirt2, Nfkbib, Map4k1, Eif3k, Psmd8, Catsperg1, Kcnk6, Sipa1l3, Zfp790, Zfp27, Mir7668, Zfp383, Zfp74, ENSMUSG00000063623, Zfp568, Zfp14, Zfp260, Cox7a1, 1700020L13Rik, Wdr62, Alkbh6, Tyrobp, Hcst,
Psenen, U2af1l4, Gm49396, Kmt2b, Mir3569, Cox6b1, Fxyd5, Mir7050, Hpn, Gramd1a, ENSMUSG00000099536, ENSMUSG00000104113, Uba2, Gpi1, Gm12758, ENSMUSG00000086526, Pepd, Cebpg, ENSMUSG00000093153, Gpatch1, Nudt19, ENSMUSG00000097509, Dpy19l3, Uri1, Plekhf1,
Zfp939, ENSMUSG00000046372, Zfp619, AW146154, Gm20449, 2610021A01Rik, Zfp141, Zfp715, Etfb, Etfbl, Cd33, Zfp175, Gm44818, Siglece, Ctu1, ENSMUSG00000108783, 2310002F09Rik, 1700028J19Rik, 2410002F23Rik, Gm28496, 1700008O03Rik, ENSMUSG00000074141, Pnkp, Fuz, Gm15545,
Prmt1, Irf3, Bcl2l12, Rras, Rps11, Pih1d1, Aldh16a1, Cd37, Snrnp70, Bax, Nucb1, Plekha4, Ppp1r15a, Bcat2, Dbp, Sphk2, Rpl18, ENSMUSG00000003271, ENSMUSG00000109602, Lmtk3, Grwd1, ENSMUSG00000110020, Tmem143, Syngr4, Saal1,
Ldha, Zdhhc13, E2f8, Htatip2, Prmt3, Gas2, Nipa2, ENSMUSG00000087178, Herc2, Gm34121, Gm6226, Klf13, Mphosph10, Mcee, Tars3, Tm2d3, Lrrk1, Mef2a, Gm44686, ENSMUSG00000087896, Det1, ENSMUSG00000108791, Ticrr, Pex11a, Wdr93,
Ap3s2, ENSMUSG00000097699, Arpin, ENSMUSG00000108757, Sema4b, Ngrn, Rccd1, Fes, Gm44851, Blm, Gm15880, Platr32, Pde8a, Rps17, 3110040N11Rik, Gm45845, Gm45016, Gm10160, Tm6sf1, Gm45014, Efl1, Saxo2, Il16, ENSMUSG00000085080, Gm39043,
Tlnrd1, Eed, E230029C05Rik, Gm44861, Picalm, 2310010J17Rik, Tmem126a, Gm44907, Ankrd42, Gm37008, Pcf11, Nars2, C230038L03Rik, Alg8, Ints4, Rsf1, Aamdc, Acer3, Emsy, Uvrag, Gm45185, Gdpd5, Rps3, Snord15a, Arrb1,
Slco2b1, ENSMUSG00000053360, Pold3, Gm44545, Arap1, ENSMUSG00000110239, ENSMUSG00000073985, Inppl1, Folr1, Xntrpc, Rnf121, Xndc1, Pgap2, Nup98, Trim21, Or52k2, Trim68, Trim34a, Trim5, Trim12a, Gm15133, Trim12c, ENSMUSG00000052749, Trim30c, Trim30a,
Fhip1b, Smpd1, Taf10, Ppfibp2, Rpl27a, Snora3, Akip1, Dennd5a, Tmem41b, Ipo7, Wee1, Ampd3, B430319F04Rik, Ctr9, Mical2, Far1, Copb1, Psma1, A730082K24Rik, Plekha7, Snord14a, Rps13, Gm44777, Rps15a, Gm45155,
Itpripl2, Ccp110, Vps35l, ENSMUSG00000108979, Knop1, Iqck, Rexo5, Eri2, Lyrm1, Dcun1d3, Ldaf1, ENSMUSG00000109445, Uqcrc2, Eef2k, Polr3e, Slc68a2, Cdr2, Mettl9, ENSMUSG00000053358, Igsf6, Cog7, Gm44987, Ubfd1, Ears2, Prkcb,
Tnrc6a, Kdm8, Nsmce1, Xpo6, Sh2b1, Tufm, Atxn2l, Sult1a1, Coro1a, Ypel3, ENSMUSG00000055323, Aldoa, Tlcd3b, Ino80e, Hirip3, Tmem219, Kctd13, Cdipt, Cdiptos, Mvp, Pagr1a, Pagr1b, Kif22, ENSMUSG00000064429, AI467606,
Mylpf, Tbc1d10b, Zfp553, Zfp768, Zfp747, Zfp764l1, Zfp764, Prr14, Rnf40, Cfap119, Zfp629, Orai3, Setd1a, Hsd3b7, Stx4a, Gm21974, Vkorc1, Prss36, Fus, Pycard, Gm45205, Mcmbp, Wdr11, Btbd16, Bub3,
Fam53b, Eef1akmt2, Abraxas2, Edrf1, Uros, Bccip, Ptpre, 5830432E09Rik, Mki67, 9430038I01Rik, Pwwp2b, Inpp5a, Spef1l, Echs1, Pgghg, Ifitm6, Sigirr, Hras, Lrrc56, Rassf7, Taldo1, Gatd1, Pidd1, Pnpla2, Cracr2b,
Tspan4, Tollip, Ctsd, Tnni2, Lsp1, Mrpl23, Tspan32, Tssc4, Slc67a1, Nap1l4, Cars1, ENSMUSG00000086828, Tnfrsf26, E230032D23Rik, Fadd, Tpcn2, Arhgef18, Pex11g, Gm44776, Mcemp1, Trappc5, Gm45231, Snapc2, Ccl25, Elavl1,
Arglu1, Mir7654, Lig4, ENSMUSG00000109291, ENSMUSG00000096957, Ankrd10, Mir7238, Arhgef7, Cdc16, Champ1, Fbxo25, Ckap2, Mrps31, Gm45453, Ikbkb, Ank1, Gins4, Adam3, Plekha2, ENSMUSG00000110148, Tacc1, Letm2, ENSMUSG00000043794, Nsd3, ENSMUSG00000110127,
Pomk, Fnta, ENSMUSG00000087981, Erlin2, Brf2, Rab11fip1, Eif4ebp1, Tti2, Snord13, Gtf2e2, ENSMUSG00000049476, Rbpms, Tnks, ENSMUSG00000054247, Eri1, Gm38414, Tusc3, Gm16192, Pcm1, Frg1, Tlr3, Gm45542, Ufsp2, Cfap96, Slc25a4,
Acsl1, Cenpu, Irf2, Gm16675, Rwdd4a, Trappc11, Ing2, ENSMUSG00000074357, Cdkn2aip, Aga, Spcs3, Fbxo8, Cep44, Nek1, Sh3rf1, ENSMUSG00000087266, Psd3, Zfp930, Zfp781a, Gm10033, Slc25a42, Homer3, Cope, Ddx49, Fkbp8,
Isyna1, Ssbp4, Gm45546, Lrrc25, Lsm4, Mpv17l2, Ifi30, ENSMUSG00000110575, Mast3, Ccdc124, Rpl18a, Myo9b, Haus8, Babam1, Dda1, Slc27a1, Colgalt1, Mir6769b, Jak3, Zfp617, Tpm4, Slc35e1, ENSMUSG00000097000, Med26, Nwd1,
Sin3b, Large1, Tom1, Gm45822, Prmt9, Slc10a7, Gm30329, Mmaa, ENSMUSG00000097174, Otud4, Anapc10, Abce1, Smarca5, Tecr, Pkn1, Ddx39a, Mir1668, Prkaca, Mir8111, Rfx1, C330011M18Rik, Dcaf15, Brme1, Cc2d1a, Gm26887,
Mir27a, Mir24-2, Mir23a, Gm26532, Mir3074-2, Zswim4, Mri1, Yju2b, Rad23a, Farsa, Gcdh, Klf1, Trir, Fbxw9, A230103J11Rik, Dhps, Wdr83, Wdr83os, Man2b1, Orc6, Dnaja2, Itfg1, Phkb, Gm27168, Adcy7,
Brd7, Snx20, Nod2, Cyld, Chd9, Gm45640, Aktip, Nudt21, Ogfod1, ENSMUSG00000110524, Nup93, Gm15890, Nlrc5, ENSMUSG00000097194, Arl2bp, Dok4, Katnb1, Cfap20, Tk2, Cbfb, ENSMUSG00000064494, Hsf4, Matcap1, ENSMUSG00000110611, E2f4,
Agrp, Gm5914, Nutf2, ENSMUSG00000110586, Edc4, Dpep2, Nfatc3, Slc7a6os, Prmt7, Smpd3, Zfp90, ENSMUSG00000054069, Pdf, Terf2, Mir7075, Cyb5b, Wwp2, Psmd7, Txnl4b, Dhx38, Dhodh, Ist1, Ap1g1, Cmtr2, Ddx19b,
Exosc6, Rfwd3, Mlkl, Mir1957b, Wdr59, Cfdp1, Gabarapl2, Syce1l, Nudt7, Wwox, Dynlrb2, 1700030J22Rik, Gan, Cmip, Plcg2, Sdr42e1, Hsbp1, Mlycd, Osgin1, Taf1c, Meak7, Cotl1, Klhl36, Zdhhc7, A130014A01Rik,
Gm38379, Mir7687, Gins2, ENSMUSG00000097773, Cox4i1, Emc8, Gm27021, Map1lc3b, Zfpm1, Zc3h18, Mvd, Cdt1, Aprt, Trappc2l, Galns, Gm45894, Ankrd11, 2810013P06Rik, Spg7, Cdk10, Vps9d1, Fanca, Tcf25, Ccsap, Abcb10,
Taf5l, Arv1, Ttc13, Fsaf1, Gnpat, Sprtn, Exoc8, Egln1, Tsnax, Disc1, Gm16237, Map10, Gm45805, ENSMUSG00000110498, Nrp1, Mir1903, Gm45746, Cwf19l2, Msantd4, Casp1, Dcun1d5, Dync2h1, Tmem123, Birc3, Jrkl,
Ccdc82, Maml2, Mtmr2, Cep57, Fam76b, Sesn3, Cwc15, Kdm4d, Med17, Bkgd, Slc36a4, Chordc1, Zfp558, Zfp560, ENSMUSG00000110910, Zfp26, Zfp426, Zfp846, Fbxl12os, Gm48069, Eif3g, Dnmt1, Mrpl4, Raver1, ENSMUSG00000086016,
ENSMUSG00000111497, Cdc37, Keap1, Cdkn2d, AB124611, Yipf2, Timm29, Ldlr, ENSMUSG00000097155, Swsap1, Rgl3, Prkcsh, Odad3, Ecsit, Elof1, ENSMUSG00000111856, Zfp809, Gm25346, Vps26b, Ncapd3, Snx19, ENSMUSG00000111109, Gm31408, Gm22060, St3gal4,
4930581F22Rik, Tirap, Rpusd4, Sir2l1, Ddx25, Pus3, Stt3a, Gm26787, Msantd2, Siae, Spa17, Tbrg1, Or8g2, Zfp202, Gramd1b, Gm16096, Ubash3b, ENSMUSG00000111167, Tbcel, Nlrx1, Dpagt1, Hyou1, ENSMUSG00000111088, Rps25, Trappc4,
Cenatac, ENSMUSG00000060380, Gm47205, Gm47230, Ddx6, Arcn1, Ift46, Jaml, Scn2b, Mir7086, Pcsk7, Rnf214, A830035O19Rik, Pafah1b2, Nxpe4, Usp28, Ttc12, Sdhd, Timm8b, Pih1d2, Nkapd1, Fdxacb1, Cfap68, Ppp2r1b, Poglut3,
Npat, Atm, Ireb2, Fbxo22, Etfa, Gm23407, Hmg20a, Peak1, Gm47175, Snx33, Man2c1, Man2c1os, Neil1, Ppcdc, Ulk3, Arid3b, Nptn, Pkm, Myo9a, Senp8, Uaca, ENSMUSG00000111147, Kif23, Paqr5, Calml4,
Aagab, Iqch, Smad3, Gm48855, Map2k1, Dis3l, Rab11a, Ints14, Hacd3, Dpp8, Parp16, Ciao2a, Rps27l, Tpm1, Rora, Bnip2, Gm28731, Gtf2a2, Ccnb2, Rnf111, Mindy2, Adam10, Polr2m, Tcf12, Gm44503,
Dnaaf4, Rsl24d1, Atosa, Arpp19, Mapk6, 4933433G15Rik, Tmod3, C920006O11Rik, ENSMUSG00000087052, Mto1, Gm17324, Bckdhb, Gm36278, Tent5a, Cep162, Snx14, Snhg5, 9430037G07Rik, Gm10634, Mthfsl, Bcl2a1d, Gm37560, 9330159M07Rik, Gm26611, Bcl2a1b,
Gm29094, Ctsh, Gm29395, Tfdp2, Atp1b3, ENSMUSG00000056418, ENSMUSG00000102097, Nmnat3, Mrps22, Faim, Cep70, Gm38327, Dbr1, Nck1, Ppp2r3a, Trf, Gm28305, Uba5, Acad11, Atp2c1, Pik3r4, Twf2, Rpl29, Dcaf1, Mapkapk3,
Cish, Gm17040, Tmem115, Hyal3, Naa80, Rbm5, Rbm6, Mon1a, Uba7, Gm20661, Gmppb, Rhoa, Tcta, Qars1, Arih2, Slc25a20, Ip6k2, Celsr3, Slc26a6, Shisa5, Trex1, Cdc25a, Smarcc1, Elp6, Ptpn23,
Kif9, Klhl18, Setd2, Nradd, Prss43, Prss50, Rp31-ps19, Pdcd6ip, Clasp2, Ubp1, Bcl2a1c, Glb1, Tmppe, Cmtm6, Cmtm7, Gpd1l, Stt3b, Tgfbr2, Plcd1, Dlec1, Acvr2b, Wdr48, Gm2449, Gorasp1, Ttc21a,
Csrnp1, Slc25a38, Rpsa, Rpl14, Sec22c, Nktr, Higd1a, ENSMUSG00000111079, Ano10, Zfp445, 1110059G10Rik, Kif15, Exosc7, Zdhhc3, Limd1, Sacm1l, Gm2774, ENSMUSG00000110834, 2010315B03Rik, Usp27x, Gm14379, Wdr45, Gm45208, Praf2, Tfe3,
Gripap1, Pim2, Slc35a2, Was, Tbc1d25, Rpgr, Bcor, Med14, Gm14634, Usp9x, Rp2, Ndufb11, Rbm10, Uba1, Cdk16, Usp11, Cfp, Uxt, A230072C01Rik, Wdr44, Dock11, Il13ra1, Slc25a5, Gm14541, Steep1,
Rpl39, Upf3b, Nkap, Ndufa1, Rnf113a1, Lamp2, Cul4b, C1galt1c1, Thoc2, Xiap, Stag2, Sash3, Utp14a, Bcorl1, Rbmx2, Hprt1, Ints6l, Ids, ENSMUSG00000085284, Vma21, Cetn2, Nsdhl, Zfp275, Bcap31, Abcd1,
Idh3g, Ssr4, Arhgap4, Naa10, Renbp, Hcfc1, Mecp2, Flna, Rpl10, Mir7091, Tafazzin, Dnase1l1, F8, Fundc2, Pls3, ENSMUSG00000088278, Prkx, Prrg1, Tab3, Tasl, Pola1, Zfx, Eif2s3x, Klhl15, Zc4h2,
Las1l, Msn, Mir223hg, Yipf6, Efnb1, Pdzd11, Kif4, Snx12, Nono, Taf1, Ogt, Cxcr3, Hdac8, Phka1, ENSMUSG00000081004, Rlim, Abcb7, Magt1, Pgk1, Cysltr1, ENSMUSG00000081395, Chmp1b2, Tent5d, 2810403D21Rik, Brwd3,
Sh3bgrl, Chm, Diaph2, Trmt2b, Rpl36a, Gla, Hnrnph2, Zmat1, Gprasp1, Armcx5, Tbc1d8b, Prps1, Psmd10, Atg4a, Nxt2, Tmem164, Alg13, Apex2, Fam120c, Phf8, Iqsec2, Kantr, Rragb, Nbdy, ENSMUSG00000109128,
Sat1, Sms, Mbtps2, Rps6ka3, Bclaf3, Sh3kbp1, Pdha1, Phka2, Rs1, Gm15201, Zrsr2, Siah1b, Piga, Fancb, Mospd2, Gemin8, Tceanc, Gm1720, Gm15232, Tmsb4x, Prps2, Msl3, Gm15261, Hccs, Gm15246,
Mid1, G530011O06Rik, Kdm5d, Eif2s3y
